Organism: Homo sapiens
Source: Enrichr library Rummagene signatures
Set type: gene sets mined from supplementary tables of open-access papers
Resource: https://rummagene.com/

Labelled down (786):
A2M, ABHD14A, ABHD17C, ABL1, ACAN, ACKR3, ACSL4, ACSL5, ACVRL1, ADAM12, ADAM9, ADAMTS1, ADAMTS2, ADAMTS4, ADAMTS5, ADAMTSL1, AEBP1, AIRE, AKAP12, AKR1C1, AKR1C2, AKR1C3, AKR1C4, ALDH1B1, ALDH3A1,
ALDH7A1, ALOX15B, ALPL, ANGPTL2, ANGPTL4, ANKH, ANPEP, APCDD1, APLN, APOD, AQP3, ARF4, ARL2BP, ARL6IP1, ARL6IP5, ARMH4, ARRDC3, ARSA, ARSB, ARSJ, ASPN, ASS1, ATP2A2, ATP5MC1, ATP6AP2,
ATRAID, ATRN, B3GNT7, B4GALT1, BAIAP2, BCL2A1, BCL3, BET1, BGN, BHLHE40, BHLHE41, BIRC3, BIRC5, BMP4, BMPER, BNIP3, BPNT2, BRINP1, BRIP1, BST2, BTG2, BZW1, C1GALT1, C1GALT1C1, C1QTNF1,
C1QTNF2, C1QTNF6, C1R, C1S, C2CD4A, C2CD4B, C3, C5AR2, CA2, CA9, CALM3, CALR, CALU, CAP2, CAT, CBR3, CCDC126, CCDC184, CCDC80, CCKAR, CCL2, CCL20, CCL5, CCL7, CCL8,
CCN4, CCNB1, CCNB2, CCNG2, CD248, CD40, CD81, CD82, CD9, CDC20, CDC50A, CDCA5, CDCA8, CDH11, CDK1, CDK18, CDKN2C, CDO1, CDON, CEMIP2, CENPF, CENPK, CEP55, CERCAM, CFH,
CHAF1B, CHI3L1, CHID1, CHMP1B, CHRNB1, CHST12, CHSY1, CHSY3, CILP, CILP2, CKAP4, CLEC3B, CLIC3, CMKLR1, CNTNAP1, COL11A1, COL12A1, COL14A1, COL16A1, COL1A1, COL1A2, COL2A1, COL3A1, COL4A1, COL4A2,
COL5A1, COL5A2, COL5A3, COL6A1, COL6A3, COL7A1, COL8A1, COL8A2, COL9A3, COLEC12, COMP, COPG1, CP, CPE, CPQ, CPXM2, CPZ, CRABP2, CRELD2, CRISPLD2, CSPG4, CSRNP1, CSRP1, CST3, CTSF,
CTSO, CX3CL1, CXCL1, CXCL10, CXCL12, CXCL2, CXCL3, CXCL5, CXCL6, CYBA, CYP1B1, CYP7B1, CYTL1, DAAM1, DCN, DDOST, DDX3X, DEGS1, DEPP1, DHCR24, DIXDC1, DKK3, DLK1, DLL1, DLX3,
DNAJB11, DNAJC3, DPT, DPYD, DZIP1, EBF3, ECM1, ECRG4, EDEM3, EDIL3, EFEMP1, EFEMP2, EFNA5, EFNB2, EGFLAM, ELF3, ELL2, ELN, ELOVL5, EMILIN1, ENPP1, EPHB3, EPHX1, EPSTI1, ERGIC3,
ERO1B, ERP44, ETS2, EXT2, FAM107B, FAM162A, FAM20C, FAM3C, FBLN1, FBLN2, FBLN5, FBN1, FBN2, FCER1G, FGF1, FGF7, FGL2, FIBIN, FKBP10, FKBP11, FKBP14, FKBP7, FKBP9, FMOD, FOSL2,
FOXC2, FRZB, FSTL1, FZD1, FZD10, FZD7, FZD9, G0S2, GALNT1, GALNT15, GALNT16, GALNT2, GALNT5, GAS1, GASK1B, GDF10, GFPT2, GFRA1, GGH, GGT7, GINM1, GLDN, GLT8D2, GMFB, GNG11,
GNG2, GOLT1B, GPC4, GPC6, GREM1, GREM2, GSN, GSTM1, GSTM2, GSTM5, GTSE1, H6PD, HACD4, HAPLN1, HAPLN3, HAS2, HECTD4, HES1, HEXIM1, HHIPL2, HILPDA, HLA-DMA, HPD, HS6ST1, HSD11B1,
HSD17B11, HSP90B1, HSP90B2P, HSPA2, HSPA5, HSPB7, HSPG2, HTRA1, HTRA3, IBSP, ID1, ID2, ID3, ID4, IDH2, IFITM2, IFITM3, IFT38, IGDCC4, IGF2, IGFBP2, IGFBP4, IGFBP5, IGFBP7, IGIP,
IKBIP, IL11RA, IL1B, IL1RAP, IL23A, IL6, ING2, INHBB, INSIG1, IQGAP3, ISLR, ISM1, ITFG1, ITGA1, ITGA11, ITGB1, ITGB2, ITGBL1, ITM2B, JAK3, JAM2, JKAMP, JUNB, JUP, KCNE4,
KCNK5, KCNK6, KCTD12, KDELR2, KIF11, KIFC1, KLF10, KLF9, KPNA2, LAG3, LAMB2, LAMB3, LAP3, LBP, LDHA, LDLRAP1, LGALS1, LGALS3BP, LGI2, LGMN, LGR5, LHFPL6, LIFR, LIMCH1, LMAN1,
LMAN2, LMCD1, LMO4, LOXL1, LOXL2, LOXL3, LRIG1, LRP1, LRP5, LRPAP1, LSAMP, LSP1, LTBP2, LUM, LY6E, LYNX1, LYNX1-SLURP2, LYVE1, LZTFL1, MAGED1, MAGEH1, MAGT1, MAN2B2, MANF, MANSC1,
MAOB, MAP3K14, MB21D2, MCHR1, MCTP2, MDFIC, MEGF10, MEIS1, MEOX2, MEST, MFAP2, MFAP4, MFAP5, MFGE8, MGAT1, MGAT2, MGAT5, MGP, MICALL2, MIDN, MKI67, MLEC, MLLT11, MMP1, MMP13,
MN1, MNMIP1, MPZL1, MRAP2, MRC2, MRGPRF, MSN, MSRB3, MSX2, MUC1, MX1, MX2, MXD4, MYH11, MYL6, NAGA, NAMPT, NATD1, NCCRP1, NCEH1, NDP, NDRG1, NECTIN1, NEGR1, NEK7,
NFIL3, NFKBIA, NFKBIZ, NID1, NID2, NIM1K, NLN, NOS2, NPR3, NPTN, NPTXR, NQO1, NR4A1, NR4A2, NRBP2, NREP, NRIP3, NRN1, NSF, NTN1, NTRK2, NUCB1, NUCB2, NUCKS1, NUF2,
NYNRIN, OAS2, OGN, OLFM2, OLFML3, OMD, ORC6, OS9, OSBPL2, OSR2, OST4, OSTC, P2RY6, P3H1, P3H2, P3H3, P4HA1, P4HA2, P4HA3, P4HB, PAIP2, PAM, PBXIP1, PCDHB5, PCOLCE,
PCOLCE2, PCSK1, PCSK5, PCSK7, PCYOX1, PDE4B, PDE7B, PDGFRL, PDIA3, PDIA4, PDIA5, PDIA6, PDK3, PDZD2, PENK, PFKFB3, PGK1, PGRMC2, PHETA2, PIGK, PIGS, PIK3IP1, PIM3, PKNOX2, PLA2G2A,
PLAC9, PLAT, PLAU, PLBD1, PLCE1, PLD3, PLK1, PLOD1, PLOD2, PLP2, PLPP1, PLPP3, PLXNA4, PNMA2, POFUT4, POGLUT1, POGLUT2, POLR1F, PON2, PPIB, PPIC, PPP1R3C, PRCP, PRDX4, PRELP,
PROCR, PRRC1, PRRG1, PRRT3, PSMG2, PTGES, PTGFR, PTGFRN, PTGIR, PTGIS, PTGS2, PTN, PXMP2, RAB30, RABAC1, RADIL, RAMP1, RASD1, RASSF3, RBP4, RCN3, RDH11, REL, RGS16, RGS3,
RHOB, RIDA, RNASE4, RNASET2, RND1, RNF122, RNF144B, RPN1, RPN2, RPP14, RRM2, RSPO2, RTL8A, RTL8B, RTL8C, RTN2, RTN4RL1, RWDD4, S100A10, S100A4, S1PR3, SAA1, SAA2, SACK1D, SASH1,
SAT1, SATB1, SCARA3, SCG2, SCPEP1, SCRG1, SCUBE3, SDC2, SDC3, SDC4, SDF4, SDK2, SEC23A, SEC24A, SEC24D, SEC61G, SELE, SELENBP1, SELENOP, SEMA3C, SENP5, SERF2, SERPINA1, SERPINA3, SERPINA5,
SERPINB9, SERPINF1, SERPING1, SERPINH1, SERPINI1, SFRP1, SGCB, SGMS1, SH3BGRL, SHCBP1, SHROOM2, SIK2, SIL1, SIRPA, SIX2, SKIL, SKP2, SLC16A3, SLC18B1, SLC25A16, SLC2A1, SLC2A10, SLC2A12, SLC2A14, SLC2A3,
SLC2A5, SLC30A1, SLC35D4, SLC39A7, SLC43A2, SLC44A1, SLC45A1, SLC9A9, SLFN11, SLFN13, SLPI, SMAP2, SMC5, SMOC1, SMOC2, SMTN, SNAI1, SNAI2, SNCG, SNED1, SNRNP48, SNURF, SOCS3, SOD3, SOX9,
SPARC, SPINT2, SPOCK1, SPTSSA, SRGN, SRPX2, SRSF2, SSBP3, SSC5D, SSR1, SSR2, SSR4, SSTR2, ST3GAL5, STAC2, STC1, STEAP4, STK17B, STK32B, STMN1, STMP1, STON1, STON1-GTF2A1L, STT3B, SULT1C3,
SULT1C4, SUOX, SURF4, SUSD2, SVEP1, SYT12, TACC3, TAGLN, TBC1D10A, TBC1D8B, TBXA2R, TCF19, TCTN1, TCTN3, TFPI, TFPI2, TGFB3, TGFBI, TGM2, THBS1, THBS2, THY1, TIMP1, TK1, TM4SF1,
TMED10, TMED2, TMED3, TMED9, TMEM119, TMEM165, TMEM167A, TMEM214, TMEM229B, TMEM45A, TMEM50A, TMEM59, TMEM59L, TMEM98, TNC, TNF, TNFRSF11B, TNFRSF9, TNFSF10, TNFSF13B, TNFSF15, TOP2A, TOX, TP53INP2, TPST1,
TRABD2B, TRAM1, TRIB2, TRIP13, TRIQK, TROAP, TSKU, TSPAN15, TSPAN9, TUBA1A, TUBA1B, TUBB2A, TUBB2B, TXNDC15, TXNDC5, UBD, UBE2C, UBE2Q2, UCP2, UGP2, UST, VASH1, VCAN, VKORC1, VSIG10L,
WNT5A, WSB1, YIPF5, ZC3H12A, ZCCHC24, ZDHHC9, ZFP36, ZFP36L1, ZFX, ZNF207, ZNF503

Gene list: PMC5292663-FEB4-7-187-s003.xls-HC3 HC4 Cds Exp Down-Gene
Study: PMC5292663
